Organism: Caenorhabditis elegans
Source: WormEnrichr library PPI Hubs BioGRID 2018
Set type: interaction partners of the named gene

Genes (9):
- asd-2 (K Homology domain-containing protein;RNA-binding protein asd-2)
- C14B9.2 (putative protein disulfide-isomerase A4)
- ftt-2 (14-3-3 domain-containing protein;14-3-3-like protein 2)
- gpdh-2 (Glycerol-3-phosphate dehydrogenase;putative glycerol-3-phosphate dehydrogenase 2)
- hasp-1 (non-specific serine/threonine protein kinase)
- lec-2 (32 kDa GBP;Galectin)
- mcm-2 (DNA replication licensing factor MCM2)
- pal-1 (Homeobox protein pal-1)
- prx-12 (Peroxisome assembly protein 12)

Gene set: emb-30
